Gene set: vascular smooth muscle cell hyperplasia
Species: Mus musculus (genes given as human orthologs)
Database: Harmonizome dataset MPO Gene-Phenotype Associations
Description: increased numbers of smooth muscle cells in the vascular wall (Mammalian Phenotype Ontology, MP_0005489)
Link: http://www.informatics.jax.org/searches/Phat.cgi?id=MP:0005489
Set type: phenotype
Association: gene-phenotype associations from phenotyping studies of knockout mice
Measurement: association by various assays depending on phenotype

Genes (10):
- AGT (angiotensinogen)
- BMAL1 (basic helix-loop-helix ARNT like 1)
- EFEMP2 (EGF-like fibulin extracellular matrix protein 2)
- ITGA7 (integrin subunit alpha 7)
- PGR (progesterone receptor)
- PRKCD (protein kinase C delta)
- REN (renin)
- SERPIND1 (serpin family D member 1)
- THBS1 (thrombospondin 1)
- VAV2 (vav guanine nucleotide exchange factor 2)
